# RNA polymerase II distal enhancer sequence-specific DNA binding (GO:0000980)

Organism: Drosophila melanogaster
Source: FlyEnrichr library GO Molecular Function 2018
Set type: genes annotated to a Gene Ontology molecular function

Genes (27):
ttk, ftz, crc, abd-A, gt, pho, CG1663, ems, opa, tup, Su(H), Mad, ey, Nf-YB, tin, ci, eve, pan, brk, phol, en, vvl, Abd-B, sd, Ubx,
Antp, hb
